Gene set: 16397228-Table3
Species: Homo sapiens
Database: Harmonizome dataset GeneSigDB Published Gene Signatures
Study: PMID:16397228
Link: http://genesigdb.org/genesigdb/signaturedetail.jsp?signatureId=16397228-Table3
Set type: PubMedID
Association: gene-PubMedID associations by PubMedID of publication reporting gene signature
Measurement: association by data aggregation

Genes (54):
- BGN (biglycan)
- C1R (complement C1r)
- C5AR1 (complement C5a receptor 1)
- CA3 (carbonic anhydrase 3)
- CAV1 (caveolin 1)
- CAV2 (caveolin 2)
- CD14 (CD14 molecule)
- CD163 (CD163 molecule)
- CEBPD (CCAAT enhancer binding protein delta)
- CHI3L1 (chitinase 3 like 1)
- CHI3L2 (chitinase 3 like 2)
- COL5A1 (collagen type V alpha 1 chain)
- COL6A2 (collagen type VI alpha 2 chain)
- CXCL8 (C-X-C motif chemokine ligand 8)
- DPYD (dihydropyrimidine dehydrogenase)
- EGFR (epidermal growth factor receptor)
- EMP3 (epithelial membrane protein 3 (MAM blood group))
- FABP5 (fatty acid binding protein 5)
- FCGR3B (Fc gamma receptor IIIb)
- FN1 (fibronectin 1)
- GBP1 (guanylate binding protein 1)
- GPNMB (glycoprotein nmb)
- HILPDA (hypoxia inducible lipid droplet associated)
- HMOX1 (heme oxygenase 1)
- HSPA6 (heat shock protein family A (Hsp70) member 6)
- IFI30 (IFI30 lysosomal thiol reductase)
- IGFBP2 (insulin like growth factor binding protein 2)
- LOX (lysyl oxidase)
- LTF (lactotransferrin)
- LYZ (lysozyme)
- MEOX2 (mesenchyme homeobox 2)
- MMP9 (matrix metallopeptidase 9)
- NAMPT (nicotinamide phosphoribosyltransferase)
- NNMT (nicotinamide N-methyltransferase)
- PDPN (podoplanin)
- PTX3 (pentraxin 3)
- S100A11 (S100 calcium binding protein A11)
- S100A8 (S100 calcium binding protein A8)
- SEC61G (SEC61 translocon subunit gamma)
- SERPINA1 (serpin family A member 1)
- SERPINA3 (serpin family A member 3)
- SERPINE1 (serpin family E member 1)
- SHOX2 (SHOX homeobox 2)
- SLC16A3 (solute carrier family 16 member 3)
- SLC2A3 (solute carrier family 2 member 3)
- SOD2 (superoxide dismutase 2)
- STAB1 (stabilin 1)
- TAGLN (transgelin)
- TCIM (transcriptional and immune response regulator)
- TGFBI (transforming growth factor beta induced)
- THBS1 (thrombospondin 1)
- TIMP1 (TIMP metallopeptidase inhibitor 1)
- UPP1 (uridine phosphorylase 1)
- VSIG4 (V-set and immunoglobulin domain containing 4)
